Cell type: Macrophage, Embryonic brain
Species: Mus musculus
Database: CellMarker 2.0
Cell Ontology: CL:0000235
Papers: Early Fate Defines Microglia and Non-parenchymal Brain Macrophage Development. Cell 2020 (PMID 32259484)
Tissue: Embryonic brain
Condition: normal

Marker genes (5):
- Cx3cr1 (C-X3-C motif chemokine receptor 1): experiment (PMID 32259484)
- Fcgr1 (Fc receptor, IgG, high affinity I): reported as CD64; experiment (PMID 32259484)
- Fcgr2b (Fc receptor, IgG, low affinity IIb): reported as CD32; experiment (PMID 32259484)
- Fcgr3 (Fc receptor, IgG, low affinity III): reported as CD16; experiment (PMID 32259484)
- Mertk (MER proto-oncogene tyrosine kinase): experiment (PMID 32259484)
